autosomal recessive disease
Homo sapiens, Harmonizome dataset DISEASES Experimental Gene-Disease Association Evidence Scores

An autosomal genetic disease that is characterized by the presence of two mutated copies of the gene, both of which must be present in order for the disease or trait to develop. (Human Disease Ontology, DOID_0050737)

Set type: disease
Association: gene-disease associations by integrating evidence from experimental studies
Measurement: genetic association by data aggregation from genome-wide association and other genetic association studies

Genes (8):
HBG1 HBS1L BCL11A APIP AGTR2 AHRR IFRD1 SLC8A3
